# negative regulation of DNA-templated transcription

Organism: Sus scrofa
Source: Gene Ontology annotations
Aspect: biological process
Further genes annotated only to more specific terms: 490
Evidence codes: IBA biological aspect of ancestor; IEA electronic annotation; IMP mutant phenotype; ISS sequence or structural similarity

Any process that stops, prevents, or reduces the frequency, rate or extent of cellular DNA-templated transcription.

Genes annotated directly (2):
- F1RTW1: involved in, ISS; IBA
- POU2F1 (POU class 2 homeobox 1): involved in, IMP (has input SSTR1) PMID:24368669

Genes annotated directly: involved in, IEA (293):
A0A286ZRG3, A0A287AHD6, A0A8W4F7C7, A0A8W4FHE4, A0A8W4FLH5, A0A8W4FPT9, ACRBP, ARID4A, ARK2N, ASCL1, ATF5, ATF7IP, ATOH8, ATP8B1, ATXN1, BCL3, BEND6, BHLHE40, BHLHE41, BMP2, BMP7, BPTF, BRCA1, BRD7, BTAF1,
CALR, CASP8AP2, CBX4, CCAR2, CDK5R1, CDKN2A, CDYL, CDYL2, CEBPA, CENPF, CHD8, CIITA, CITED1, CREB3L1, CREBZF, CSF2, CTBP1, CTBP2, CTNNB1, DAB2IP, DACH1, DAXX, DDX54, DEAF1, DMAP1,
DMBX1, E2F1, ELF3, ELK4, EREG, ERN2, FERD3L, FLCN, FOXD1, FOXG1, FOXK1, FOXK2, FOXM1, FOXN3, FOXP3, GAS6, GATA3, GATA6, GATAD2A, GCLC, GFI1, GLI3, GLIS2, GON4L, GREM1,
GZF1, HDAC10, HDAC3, HDAC9, HES1, HES5, HES7, HEXIM2, HEY1, HEY2, HEYL, HHEX, HIF1AN, HINFP, HIVEP1, HMBOX1, HMGA2, HMGB2, HNF4A, HNRNPL, HOXA7, HR, HSBP1, HSBP1L1, HSF5,
HSPA8, ID1, ID2, ID3, ID4, IFNG, IL29, IL4, ILF3, IRF2BP2, JAZF1, JUN, K7GP27, KAT5, KDM4A, KDM5B, KMT5A, LANCL2, LBH, LDB1, LEF1, LHX1, LMCD1, LOC100154405, LOC100516615,
LOC100517101, LOC100517830, LOC100624852, LOC100625127, LOC100737881, LOC100737926, LOC100738050, LOXL2, LOXL3, MDM2, MECOM, MECP2, MEN1, MESP1, MLXIPL, MTA2, MTA3, MYBBP1A, NAB1, NAB2, NACC1, NACC2, NCOR1, NCOR2, NELFB,
NELFCD, NFIL3, NIBAN2, NKRF, NKX2-1, NKX3-1, NKX6-2, NMNAT1, NOL4L, NONO, NOTCH1, NPAS1, NPAT, NR0B2, NR1D1, NR1D2, NR1H2, NR2C1, NR3C1, NR6A1, PARP14, PARP15, PAX2, PAX4, PAX9,
PBXIP1, PCGF6, PDCD4, PDGFB, PER1, PHB1, PHF12, PHF24, PIAS4, PML, PPHLN1, PRAME, PRDM16, PRDM5, PRDM6, PRDM8, PRICKLE1, PRMT6, PROX1, PSPC1, RARA, RB1, RBBP8, RELA, RELB,
RFX3, RIOX1, RPS6KA5, RRP8, RSF1, RUNX1T1, RUNX2, SAP30L, SCAI, SFPQ, SFRP1, SFRP2, SHC1, SIN3A, SIN3B, SIRT2, SIX3, SIX4, SIX5, SMAD2, SMAD4, SMARCA4, SMO, SNAI1, SNW1,
SNX6, SOX7, SUV39H1, SUV39H2, TAF7, TBR1, TBX21, TBX22, TCEAL7, TCF7L2, TFAP2B, TFAP4, THAP7, TIMELESS, TLE1, TLE2, TLE3, TLE4, TLE5, TLE7, TMPRSS6, TNF, TOB2, TP63, TRAF6,
TRIM6, TRPS1, TSHZ3, TWIST1, UIMC1, WNT5A, WWP1, WWTR1, XRCC5, XRCC6, YWHAQ, ZBED6, ZBTB14, ZBTB32, ZBTB33, ZBTB38, ZBTB7A, ZC3H4, ZC3H6, ZC3H8, ZEB1, ZFPM2, ZGPAT, ZHX1, ZHX2,
ZHX3, ZMYM2, ZMYND11, ZMYND15, ZMYND8, ZNF114, ZNF12, ZNF133, ZNF148, ZNF174, ZNF217, ZNF219, ZNF235, ZNF24, ZNF281, ZNF658, ZNF777, ZSCAN10

Genes annotated directly: involved in, IBA; IEA (25):
SBNO2, L3MBTL3, SFMBT1, ZNF541, CRY2, CIRSR, CCDC85B, TRIM28, DEPDC1, LIMD1, MDFIC, CIART, GMNN, ZNF318, ZNF703, RING1, EID1, BAHD1, ZNF639, HMX1, NKAP, SMARCE1, RCOR1, CRY1, SPINDOC

Genes annotated directly: involved in, IBA (34):
RCOR2, LOC100520248, SAMD11, A0A4X1UDW8, SFMBT2, ZFTA, F1S6T5, SAMD7, SCML2, MDFI, RCOR3, ZBTB21, L3MBTL1, MIDEAS, DNMT3A, DNMT3L, I3L661, TRIM24, TRERF1, SMYD3, WTIP, TRIM66, SCML4, ZNF503, L3MBTL2,
BASP1, ALX1, SMYD2, MBTD1, PHC2, SCMH1, A0A4X1TUB7, MDFIC2, SMYD1

Genes annotated directly: involved in, IEA; IBA (5):
CBFA2T2, CBFA2T3, CIPC, LOC100737108, SAP18

Genes annotated directly: involved in, ISS; IEA (4):
- IRF1 (interferon regulatory factor 1)
- PPM1F (protein phosphatase, Mg2+/Mn2+ dependent 1F)
- TGFB1 (transforming growth factor beta 1)
- TNP1 (transition protein 1)

Genes annotated directly: involved in, IEA; ISS (5):
NR0B1, POU3F3, WT1, SOX9, ZP3

Genes annotated directly: involved in, ISS (4):
BIRC5, TP53, CRYAB, CAPN3

Identifier: GO:0045892
Synonyms: down regulation of transcription, DNA-dependent; down-regulation of transcription, DNA-dependent; downregulation of transcription, DNA-dependent; negative regulation of cellular transcription, DNA-dependent; negative regulation of transcription, DNA-dependent; negative regulation of transcription, DNA-templated
Parent terms: is a regulation of DNA-templated transcription; is a negative regulation of RNA biosynthetic process
Regulates: negatively regulates DNA-templated transcription
Child terms with annotated genes: negative regulation of transcription by RNA polymerase II (616); negative regulation of transcription by RNA polymerase I (5); negative regulation of transcription by RNA polymerase III (3); negative regulation of DNA-templated transcription, elongation (15); negative regulation of termination of DNA-templated transcription (2); negative regulation of lncRNA transcription (2); negative regulation of miRNA transcription (18); negative regulation of DNA-templated transcription initiation (5)
